impaired skeletal muscle contractility
Mus musculus (genes given as human orthologs), Harmonizome dataset MPO Gene-Phenotype Associations

inability or reduced ability of the skeletal muscle to shorten or to develop increased tension (Mammalian Phenotype Ontology, MP_0002841)

Link: http://www.informatics.jax.org/searches/Phat.cgi?id=MP:0002841
Set type: phenotype
Association: gene-phenotype associations from phenotyping studies of knockout mice
Measurement: association by various assays depending on phenotype

Genes (33):
- MTMR14 (myotubularin related protein 14)
- MYH1 (myosin heavy chain 1)
- FOXJ3 (forkhead box J3)
- MYLK2 (myosin light chain kinase 2)
- CKM (creatine kinase, M-type)
- TRIM72 (tripartite motif containing 72)
- CACNA1S (calcium voltage-gated channel subunit alpha1 S)
- SRL (sarcalumenin)
- SLC2A4 (solute carrier family 2 member 4)
- JPH1 (junctophilin 1)
- DMPK (DM1 protein kinase)
- CISD2 (CDGSH iron sulfur domain 2)
- DST (dystonin)
- COL6A1 (collagen type VI alpha 1 chain)
- KCNJ11 (potassium inwardly rectifying channel subfamily J member 11)
- CACNB1 (calcium voltage-gated channel auxiliary subunit beta 1)
- MSTN (myostatin)
- SGCA (sarcoglycan alpha)
- MYH4 (myosin heavy chain 4)
- SYNC (syncoilin, intermediate filament protein)
- NOS1 (nitric oxide synthase 1)
- KY (kyphoscoliosis peptidase)
- CASQ1 (calsequestrin 1)
- SCN4A (sodium voltage-gated channel alpha subunit 4)
- CHRNE (cholinergic receptor nicotinic epsilon subunit)
- DMD (dystrophin)
- SYPL2 (synaptophysin like 2)
- TTN (titin)
- CLCN1 (chloride voltage-gated channel 1)
- RYR1 (ryanodine receptor 1)
- PDK2 (pyruvate dehydrogenase kinase 2)
- COL6A3 (collagen type VI alpha 3 chain)
- ATP2A1 (ATPase sarcoplasmic/endoplasmic reticulum Ca2+ transporting 1)
